Organism: Drosophila melanogaster
Source: GTRD 18.06
Method: at least one ChIP-seq meta-cluster of the factor in the promoter, -1000 to +100 bp from the transcription start site

Bound genes (14):
- His-Psi:CR31614 (pseudo)
- CR43380 (pseudo)
- His4:CG33907 (histone H4)
- 5SrRNA:CR33419 (5S ribosomal RNA)
- 5SrRNA:CR33417 (5S ribosomal RNA)
- CR46274 (pseudo)
- sncRNA:430t (small non-coding RNA 430t)
- His1:CG33807 (histone H1)
- His1:CG33804 (histone H1)
- His2A:CG33865 (histone H2A)
- 5SrRNA:CR33418 (5S ribosomal RNA)
- His-Psi:CR33805 (pseudo)
- HmgZ (HMG protein Z)
- Hsp70Ba (Heat shock protein 70 Ba)

Factor: Rab32
